Pathway: Tirofiban Action Pathway
Species: Homo sapiens
Database: PathWhiz, Enrichment Map gene sets
Identifier: PW000293

Genes (2):
- ITGB3 (integrin subunit beta 3)
- ITGA2B (integrin subunit alpha 2b)
